Gene list: ZNF638 human tf ARCHS4 coexpression
Species: Homo sapiens
Database: Enrichr library ARCHS4 TFs Coexp
Set type: genes whose expression correlates most with the named gene across public RNA-seq samples
Resource: http://amp.pharm.mssm.edu/archs4

Genes (299):
AACS, ADCY9, AGO3, AKAP11, AKAP6, AMH, ANK2, ANK3, AP000769.1, APC, ARGFXP1, ARHGAP5, ARHGEF12, ARID1B, ARIH1, ASB3, ASH1L, ASTN1, ATP1A2, ATP8A1, ATP9B, ATRNL1, BAZ2B, BDP1, BIRC6,
BLCAP, BLOC1S6, BLTP1, BLTP3A, BPTF, BRAF, BRWD1, BSN, BX004987.1, C1QL3, C5orf63, CADM2, CAMK2A, CCDC92B, CCNT2, CCSAP, CDC5L, CDK19, CDKL5, CDR1, CEP192, CEP295NL, CFAP54, CHCHD2P9, CHRM4,
CIT, CLDN5, CLN5, COA5, CPLANE1, CSKMT, CTC1, CTNND2, CTXN1, DACT3, DBP, DDB1, DENND5B, DICER1, DIP2B, DIP2C-AS1, DLG2, DMXL1, DNAJC6, DNHD1, DNM1P51, DNM3, DOCK3, DOCK7, DOCK9,
DPY19L2P2, DST, DYNC1H1, EDIL3, EIF4A2, ENPP7P5, EPB41L5, EPHA3, EPHA4, ERMN, FAM120C, FAM241A, FAT3, FCGR2A, FKRP, FMNL2, FRK, FRYL, FSD2, FSIP2, FTO, FUT9, GABRB1, GGA1, GPR179,
GPR37, H2AC11, H2AC19, H2AC21, H2AC4, H2AC8, H2BC18, H3C1, H4C16, H4C2, H4C5, HACD3, HAPSTR1, HEATR5A, HECTD1, HECTD4, HECW2, HERC1, HERC2, HERC2P3, HES7, HINT3, HRH3, HS6ST1P1, INTS6,
INTU, KALRN, KCNH1, KCNH7, KCNMB4, KIAA1328, KIDINS220, KIF1B, KIF5A, KMT2C, LANCL1, LIFR, LLNLR-304A6.2, LONRF2, LRBA, LRP1B, LRP6, LRTM2, LTN1, MACF1, MAGEE1, MAGEE2, MAP1A, MAP2, MAPK9,
MBD5, MDM4, MGA, MGAT4C, MIB1, MICA, MIGA1, MIPOL1, MKLN1, MON2, MORC4, MRPS30, MT3, MYCBP2, MYO9A, N4BP2L2, NDUFS1, NDUFS7, NFAT5, NOP56, NOTCH2NLA, NPAP1, NRSN1, NTRK3, NTSR2,
OSBPL10, PABPC1L2A, PANK3, PCDH1, PCDH9, PCDHGA1, PCDHGC4, PCNX1, PDS5A, PEX5L, PHC3, PHF3, PIAS2, PLCB1, PLCD4, PLCG2, PLP1, PNMA6B, POLR2J3, POLR3A, PPEF2, PPFIA2, PPIP5K2, PPP1R9A, PPP3R1,
PTAR1, PTCH2, PTPN4, PURA, QKI, RABGGTB, RALGAPA1, RANBP2, RANBP3L, RAPGEF5, RASEF, RB1CC1, RBMX, RIF1, RIMBP3, RIMBP3B, RNY4P13, ROCK2, RP1-34B20.21, RP11-1023L17.1, RP11-124L9.2, RP11-140L24.4, RP11-20I23.1, RP11-250H24.2, RP11-317B7.2,
RP11-613E4.5, RPAP2, RPL7L1, S1PR3, SACK1A, SACS, SAMD13, SCAND3, SCD5, SECISBP2L, SERINC1, SFT2D2, SIAE, SLC24A2, SLC4A8, SLC9C2, SMAD2, SMG1, SMG1P1, SMG1P3, SNHG32, SNHG33, SPDYE2, SPOCK3, SPTAN1,
SPTBN1, ST8SIA1, SYNE1, SYT16, TAF1D, TAOK1, TAS2R30, TIGD1, TJP1, TMEM107, TMOD2, TNKS, TRIM2, TRIM23, TRPM7, TSPAN10, TTI2, TULP4, UBN2, UBR5, UGT8, UNC13A, UNC13C, UNC5D, UNC80,
USP34, VPS13A, VPS13B, VPS13C, VPS13D, VWFP1, WDFY3, WDR31, WDR72, WDR74, YIPF4, ZBED6, ZBTB37, ZDBF2, ZDHHC17, ZDHHC21, ZNF354B, ZNF451, ZNF460, ZNF483, ZNF774, ZNF91, ZSCAN30, ZYG11A
